# Rett syndrome

Organism: Rattus norvegicus
Source: Alliance of Genome Resources disease annotations
Evidence codes: IEA electronic annotation; IMP mutant phenotype

A pervasive developmental disease that is characterized by normal early growth and development followed by a slowing of development, loss of purposeful use of the hands, distinctive hand movements, slowed brain and head growth, problems with walking, seizures, and intellectual disability.

Associated genes (4):
- Adipoq (adiponectin, C1Q and collagen domain containing): marker via orthology, IEA based on ADIPOQ (Hsa)
- Cdkl5 (cyclin-dependent kinase-like 5): implicated via orthology, IEA based on CDKL5 (Hsa)
- Foxg1 (forkhead box G1): implicated via orthology, IEA based on Foxg1 (Mmu)
- Mecp2 (methyl CpG binding protein 2): implicated, IMP PMID:18396005; IMP PMID:27313794; IMP (Mecp2<em1Sage>) PMID:27313794 | implicated via orthology, IEA based on MECP2 (Hsa), Mecp2 (Mmu), mecp2 (Dre)

Identifier: DOID:1206
Synonyms: autism, dementia, ataxia, and loss of purposeful hand use; autism, dementia, ataxia, loss of purposeful hand use syndrome; cerebroatrophic hyperammonemia; cerebroatrophic hyperammonemias; Rett's disorder; Rett's syndrome
Parent terms: is a pervasive developmental disorder; is a syndrome; is a X-Linked Intellectual Developmental Disorders
Child terms with annotated genes: congenital variant of Rett syndrome (1); developmental and epileptic encephalopathy 2 (1)
